positive regulation of single stranded viral RNA replication via double stranded DNA intermediate (GO:0045870)
Homo sapiens, miEAA, GO Annotations indirect mature

microRNAs (30):
- hsa-miR-1226-3p
- hsa-miR-1248
- hsa-miR-1290
- hsa-miR-186-5p
- hsa-miR-193b-3p
- hsa-miR-203a-3p
- hsa-miR-21-5p
- hsa-miR-218-5p
- hsa-miR-26b-5p
- hsa-miR-3180-5p
- hsa-miR-3614-3p
- hsa-miR-3668
- hsa-miR-450b-3p
- hsa-miR-4524b-3p
- hsa-miR-495-3p
- hsa-miR-5089-5p
- hsa-miR-520d-5p
- hsa-miR-524-5p
- hsa-miR-561-3p
- hsa-miR-5688
- hsa-miR-6512-3p
- hsa-miR-6513-5p
- hsa-miR-6720-5p
- hsa-miR-6728-5p
- hsa-miR-6849-3p
- hsa-miR-7-1-3p
- hsa-miR-7-2-3p
- hsa-miR-7-5p
- hsa-miR-708-5p
- hsa-miR-769-3p
